Organism: Homo sapiens
Source: Enrichr library BioPlex 2017
Set type: proteins that physically interact with the named protein or belong to its complex
Resource: http://bioplex.hms.harvard.edu/

Genes (24):
- CDIN1 (CDAN1 interacting nuclease 1)
- MCM7 (minichromosome maintenance complex component 7)
- H3C1 (H3 clustered histone 1)
- RBBP7 (RB binding protein 7, chromatin remodeling factor)
- HAT1 (histone acetyltransferase 1)
- MCM4 (minichromosome maintenance complex component 4)
- MCM6 (minichromosome maintenance complex component 6)
- H4C14 (H4 clustered histone 14)
- PPTC7 (protein phosphatase targeting COQ7)
- CDAN1 (codanin 1)
- RBBP4 (RB binding protein 4, chromatin remodeling factor)
- HIRA (histone cell cycle regulator)
- UBN2 (ubinuclein 2)
- UBN1 (ubinuclein 1)
- NASP (nuclear autoantigenic sperm protein)
- MCM2 (minichromosome maintenance complex component 2)
- PAN2 (poly(A) specific ribonuclease subunit PAN2)
- CABIN1 (calcineurin binding protein 1)
- TLK2 (tousled like kinase 2)
- TONSL (tonsoku like, DNA repair protein)
- RIF1 (replication timing regulatory factor 1)
- IPO4 (importin 4)
- PAN3 (poly(A) specific ribonuclease subunit PAN3)
- TLK1 (tousled like kinase 1)

Gene set: ASF1A
